# PDGFRB

Organism: Homo sapiens
Source: Harmonizome dataset Pathway Commons Protein-Protein Interactions
Set type: interacting protein
Association: protein-protein associations from low-throughput or high-throughput protein-protein interaction data
Measurement: association by data aggregation

platelet-derived growth factor receptor, beta polypeptide. This gene encodes a cell surface tyrosine kinase receptor for members of the platelet-derived growth factor family. These growth factors are mitogens for cells of mesenchymal origin. The identity of the growth factor bound to a receptor monomer determines whether the functional receptor is a homodimer or a heterodimer, composed of both platelet-derived growth factor receptor alpha and beta polypeptides. This gene is flanked on chromosome 5 by the genes for granulocyte-macrophage colony-stimulating factor and macrophage-colony stimulating factor receptor; all three genes may be implicated in the 5-q syndrome. A translocation between chromosomes 5 and 12, that fuses this gene to that of the translocation, ETV6, leukemia gene, results in chronic myeloproliferative disorder with eosinophilia. [provided by RefSeq, Jul 2008] (NCBI Entrez Gene Database, 5159)

Genes (229):
ABI1, ABI2, ABL1, ABL2, ACTR2, ACTR3, ADAP1, AFDN, AKT1, AKT2, AKT3, APC, ARAF, ARAP3, ARF6, ARHGEF4, ARPC1B, ARPC2, ARPC3, ARPC4, ARPC5, ATP6V0C, BAG1, BAIAP2, BCR,
BLK, BRK1, BTK, CAV1, CAV3, CBL, CBLB, CD247, CD28, CD3G, CD80, CD86, CDC42, CEP43, CNTRL, COPA, COPB1, CPSF6, CRK, CRKL, CUX1, CYFIP2, CYTH1, CYTH2, CYTH3,
DOK1, EGFR, EIF2AK2, EPHB1, EPS8, ERRFI1, ETV6, FCGR1A, FCGR2A, FCGR3A, FGF1, FGF10, FGF16, FGF17, FGF18, FGF19, FGF2, FGF20, FGF22, FGF23, FGF3, FGF4, FGF5, FGF6, FGF7,
FGF8, FGF9, FGFR1, FGFR1OP2, FGFR2, FGFR3, FGFR4, FGR, FYN, GAB1, GAB2, GRAP, GRAP2, GRB10, GRB14, GRB2, GRB7, GRK2, GSN, HCK, HRAS, HSP90AA1, HSP90AB1, IGHG1, IGHG2,
IGHG3, IGHG4, IGKC, IGKV1-5, IGKV4-1, IGLC1, IGLC2, IGLC3, IGLC6, IRF8, ITGB3, ITK, JAK1, JAK2, JAK3, KDR, KL, KLB, KRAS, KRTAP4-12, LAT, LAT2, LCK, LCP2, LRP6,
LRRFIP1, LYN, MFGE8, MTOR, MUC1, MYO18A, NCK1, NCK2, NCKAP1, NEDD4, NFKB1, NHERF1, NHERF2, NRAS, PAG1, PAK1, PDAP1, PDCD6IP, PDGFA, PDGFB, PDGFC, PDGFD, PDGFRA, PDPK1, PIK3C2A,
PIK3C2B, PIK3C3, PIK3CA, PIK3CB, PIK3CD, PIK3CG, PIK3R1, PIK3R2, PIK3R3, PIK3R5, PIK3R6, PLAUR, PLCG1, PLCG2, PRDX2, PTEN, PTK2, PTPN1, PTPN11, PTPN12, PTPN2, PTPN22, PTPN6, PTPRB, PTPRC,
PTPRE, PTPRG, PTPRJ, PTPRK, PTPRO, PTPRR, RAB5A, RAC1, RAF1, RASA1, RASA2, RASA4, RASA4B, RHOA, RPS27A, S1PR1, SGK1, SH2B2, SH3KBP1, SHB, SHC1, SHC2, SHC3, SLA, SNX1,
SNX2, SNX4, SOCS1, SOS1, SOS2, SPHK1, SRC, STAT1, STAT3, STAT5A, STAT5B, SYK, SYNGAP1, TEC, THOC5, TNK2, TRIM24, TXK, TYK2, UBC, VAV1, VAV2, VAV3, VEGFA, WASF1,
WASF2, WASF3, YES1, ZMYM2

Link: http://www.ncbi.nlm.nih.gov/gene/5159
